Organism: Drosophila melanogaster
Source: Alliance of Genome Resources curated wild-type expression

Genes expressed here (1):
- dnc (dunce): (adult stage, in situ reporter) PMID:28076795

Further genes annotated to more specific terms (1):
- VGlut (Vesicular glutamate transporter)

Structure: protocerebral bridge glomerulus
One of the 18 slices that make up the adult protocerebral bridge, 9 on each side of the midline, numbered 1-9 from medial to lateral.
Identifier: FBbt:00003669
Synonyms: protocerebral bridge slice
Parent terms: is a synaptic neuropil segment; part of protocerebral bridge
Child terms with annotated genes: protocerebral bridge glomerulus 9 (1)
